GO0071280 cellular response to copper ion
Homo sapiens, miEAA, miRWalk GO mature

microRNAs (3):
hsa-miR-7-5p, hsa-miR-153-3p, hsa-miR-320a-3p
